Organism: Rattus norvegicus
Source: Rat Genome Database disease ontology annotations
Evidence codes: ISO sequence orthology

Genes annotated directly (1):
- Dlg4 (discs large MAGUK scaffold protein 4): ISO from OMIM; ISO from ClinVar PMID:25741868

Disease: autosomal dominant intellectual developmental disorder 62
An autosomal dominant intellectual developmental disorder that has material basis in caused by heterozygous mutation in the DLG4 gene on chromosome 17p13.
Identifier: DOID:0061035
Synonyms: autosomal dominant mental retardation 62; DLG4-RELATED SYNAPTOPATHY; intellectual developmental disorder 62; MRD62
Parent terms: is a autosomal dominant intellectual developmental disorder
